Organism: Sus scrofa
Source: Gene Ontology annotations
Aspect: cellular component
Evidence codes: IBA biological aspect of ancestor

Genes annotated directly (1):
- SEC61G: part of, IBA

GO term: Ssh1 translocon complex
A translocon complex that contains a core heterotrimer of alpha, beta and gamma subunits, and may contain additional proteins (translocon-associated proteins or TRAPs); in budding yeast the core proteins are Ssh1p, Sbh2p, and Sss1p. The Ssh1 translocon complex is involved in the cotranslational pathway of protein transport across the ER membrane, and recognizes proteins bearing strongly hydrophobic signal sequences.
Identifier: GO:0071261
Parent terms: is a translocon complex
